# ZNF526

Organism: Homo sapiens
Source: miEAA, miRTarBase mature

microRNAs (19):
- hsa-miR-631
- hsa-miR-6847-5p
- hsa-miR-2467-3p
- hsa-miR-4435
- hsa-miR-181b-5p
- hsa-miR-19a-3p
- hsa-miR-5089-5p
- hsa-miR-3677-5p
- hsa-miR-6506-5p
- hsa-let-7c-5p
- hsa-miR-3661
- hsa-let-7d-5p
- hsa-miR-4709-3p
- hsa-miR-19b-3p
- hsa-miR-4712-3p
- hsa-miR-6807-5p
- hsa-miR-4693-3p
- hsa-miR-619-5p
- hsa-miR-202-3p
